# beta-Galactosidase Deficiency

Organism: Homo sapiens
Source: DisGeNET, all sources
Class: Disease or Syndrome

Score 0.3 or more (1):
GLB1

Score below 0.1, mostly text-mined (5):
- GALNS (galactosamine (N-acetyl)-6-sulfatase)
- IDUA (alpha-L-iduronidase)
- NEU1 (neuraminidase 1)
- CTSA (cathepsin A)
- OGA (O-GlcNAcase)

UMLS: C2718068
